GO term: copper-dependent protein binding
Species: Gallus gallus
Database: Gene Ontology annotations
Description: Binding to a protein or protein complex, in the presence of copper.
Identifier: GO:0032767
Parent terms: is a protein binding
Aspect: molecular function
Evidence codes: IEA electronic annotation

Genes annotated directly (1):
- ATP7A (ATPase, Cu++ transporting, alpha polypeptide): enables, IEA
